Relations of Homo sapiens S100A7 in curated interaction databases, through Pathway Commons

S100A7 interacts with ACE2 (BioGRID) [PMID 36057605]; AEBP2 (IntAct/BioGRID) [PMID 27705803]; AGPAT1 (BioGRID) [PMID 33961781]; AGR2 (BioGRID) [PMID 31436131]; AIFM1 (BioGRID) [PMID 33961781]; AIRE (IntAct/BioGRID) [PMID 28514442]; ANXA2 (BioGRID) [PMID 24981860]; APTX (BioGRID) [PMID 33961781]; ARHGAP36 (IntAct/BioGRID) [PMID 32203420]; ATP6AP2 (BioGRID) [PMID 33961781]; BMX (IntAct/BioGRID) [PMID 32707033]; C18orf21 (BioGRID) [PMID 33961781]; C1orf35 (BioGRID) [PMID 33961781]; CA8 (IntAct/BioGRID) [PMID 26186194, 28514442]; CASP14 (BioGRID) [PMID 24981860]; CCNC (BioGRID) [PMID 33961781]; CCR1 (BioGRID) [PMID 33961781]; CD22 (IntAct/BioGRID) [PMID 28514442]; CD81 (IntAct) [PMID 26212323]; CDK11A (BioGRID) [PMID 33961781]; CDK15 (IntAct/BioGRID) [PMID 28514442, 33961781]; CEP20 (IntAct) [PMID 31837246]; CFTR (IntAct/BioGRID) [PMID 17110338, 29924966, 31324722]; CHD4 (BioGRID) [PMID 28977666]; CLVS2 (IntAct/BioGRID) [PMID 32296183].
S100A7 interacts with COA5 (BioGRID) [PMID 33961781]; COPS5 (BIND/BioGRID/HPRD) [PMID 12702588, 15994944, 30203426]; CREM (BioGRID) [PMID 35227662]; CSNK2A2 (BioGRID) [PMID 35271311]; CUL4B (IntAct/BioGRID) [PMID 21145461]; CUL5 (IntAct/BioGRID) [PMID 21145461]; DCAF7 (BioGRID) [PMID 37689310]; DCUN1D1 (IntAct/BioGRID) [PMID 21145461]; DDX19B (BioGRID) [PMID 26186194]; DDX24 (BioGRID) [PMID 35864588]; DKK2 (BioGRID) [PMID 33961781]; DOCK8 (IntAct/BioGRID) [PMID 32203420]; E2F6 (IntAct/BioGRID) [PMID 27705803]; EED (IntAct/BioGRID) [PMID 27705803]; EGFR (BioGRID/HPRD) [PMID 16799092]; EIF4E2 (BioGRID) [PMID 33961781]; ELMOD3 (BioGRID) [PMID 26186194]; EMC4 (BioGRID) [PMID 33961781]; ERCC3 (BioGRID) [PMID 33961781]; ESR1 (IntAct/BioGRID) [PMID 21182205]; FABP5 (BIND/BioGRID/HPRD) [PMID 10331666, 12839573]; FAM20C (BioGRID) [PMID 32149426]; FANCD2 (BioGRID) [PMID 31180492]; FBXL19 (IntAct/BioGRID) [PMID 24981860]; FBXO44 (BioGRID) [PMID 33961781].
S100A7 interacts with FHIP1A (IntAct) [PMID 34882091]; FOXO1 (BioGRID) [PMID 36964488]; FSTL1 (BioGRID) [PMID 33961781]; FUNDC2 (BioGRID) [PMID 33961781]; GABPA (BioGRID) [PMID 33961781]; GGPS1 (BioGRID) [PMID 35271311]; GOT1 (BioGRID) [PMID 33961781]; GRK4 (BioGRID) [PMID 33961781]; GUCY1A1 (BioGRID) [PMID 33961781]; H2AC11 (BioGRID) [PMID 24981860]; H2AC13 (BioGRID) [PMID 24981860]; H2AC15 (BioGRID) [PMID 24981860]; H2AC16 (BioGRID) [PMID 24981860]; H2AC17 (BioGRID) [PMID 24981860]; HDAC2 (BioGRID) [PMID 30737378]; HOXD10 (BioGRID) [PMID 26186194]; HTRA4 (IntAct/BioGRID) [PMID 31470122]; IFIT1 (IntAct/BioGRID) [PMID 21642987]; JUND (HPRD) [PMID 12032852]; KCNIP2 (IntAct/BioGRID) [PMID 26186194, 28514442, 33961781]; KHDC4 (IntAct/BioGRID) [PMID 28514442, 33961781]; KIR3DS1 (BioGRID) [PMID 26186194]; KLHL11 (BioGRID) [PMID 33961781]; KMT5A (IntAct/BioGRID) [PMID 24981860]; KRAS (BioGRID) [PMID 30639242].
S100A7 interacts with L3MBTL2 (IntAct/BioGRID) [PMID 27705803]; LIN9 (IntAct) [PMID 17531812]; LMNB1 (BioGRID) [PMID 35271311]; LOXL2 (BioGRID) [PMID 31409639]; MAP3K3 (IntAct) [PMID 14743216]; MBD4 (BioGRID) [PMID 33961781]; METTL23 (BioGRID) [PMID 23349634]; MIF (HPRD) [PMID 12032852]; MIP (BioGRID) [PMID 33961781]; MKI67 (IntAct/BioGRID) [PMID 26949251]; MMRN1 (BioGRID) [PMID 26186194]; MRM1 (BioGRID) [PMID 33961781]; MRPL38 (IntAct/BioGRID) [PMID 28514442, 33961781]; MRPL39 (BioGRID) [PMID 33961781]; MYC (BioGRID) [PMID 29467282, 35013218, 36424410]; MYCN (BioGRID) [PMID 35013218]; MYH9 (IntAct) [PMID 31837246]; NDST2 (BioGRID) [PMID 33961781]; NEDD4 (IntAct/BioGRID) [PMID 24981860]; NEK2 (BioGRID) [PMID 29863498]; NFX1 (BioGRID) [PMID 31059266]; NLRP7 (BioGRID) [PMID 33838681]; NMB (BioGRID) [PMID 33961781]; NUDT3 (BioGRID) [PMID 33961781]; OR2A4 (BioGRID) [PMID 33961781].
S100A7 interacts with PAK5 (IntAct/BioGRID) [PMID 17353931]; PCGF5 (IntAct/BioGRID) [PMID 27705803]; PDE4DIP (IntAct/BioGRID) [PMID 28514442, 33961781]; PDIA3 (BioGRID) [PMID 33961781]; PHAF1 (IntAct/BioGRID) [PMID 26186194, 28514442]; PHF11 (BioGRID) [PMID 33961781]; PIGT (BioGRID) [PMID 33961781]; PINK1 (BioGRID) [PMID 31300519, 33961781]; PLAC8L1 (BioGRID) [PMID 33961781]; PML (BioGRID) [PMID 34795231]; PMVK (BioGRID) [PMID 35271311]; POT1 (BioGRID) [PMID 20811636]; PPIB (BioGRID) [PMID 24981860]; PPP2R2A (IntAct/BioGRID) [PMID 28330616]; PPP2R2B (IntAct/BioGRID) [PMID 19156129, 33961781]; PRKAR1A (IntAct/BioGRID) [PMID 31980649]; PRKCI (IntAct/BioGRID) [PMID 31980649]; PRNP (BioGRID) [PMID 36543142]; PRSS16 (BioGRID) [PMID 33961781]; PTDSS1 (BioGRID) [PMID 33961781]; RAB11A (BioGRID) [PMID 33961781]; RALY (BioGRID) [PMID 24981860]; RANBP9 (IntAct/BioGRID/HPRD) [PMID 12421467]; RASSF10 (IntAct/BioGRID) [PMID 24366813]; RASSF7 (IntAct/BioGRID) [PMID 24366813].
S100A7 interacts with RASSF9 (IntAct/BioGRID) [PMID 24366813]; RHBDD1 (BioGRID) [PMID 33961781]; RIPPLY3 (BioGRID) [PMID 33961781]; RNF25 (IntAct/BioGRID) [PMID 28514442, 33961781]; RNF8 (BioGRID) [PMID 35831895]; RPL26L1 (BioGRID) [PMID 24981860]; RPL35A (BioGRID) [PMID 24981860]; RPL36 (BioGRID) [PMID 24981860]; S100A7L2 (IntAct/BioGRID) [PMID 32296183]; S100A8 (BioGRID) [PMID 24981860]; S100A9 (BioGRID) [PMID 24981860, 35831314]; SARAF (BioGRID) [PMID 33961781]; SCGB1D1 (BioGRID) [PMID 33961781]; SERPINB3 (BioGRID) [PMID 24981860]; SERPINB4 (BioGRID) [PMID 24981860]; SFMBT1 (IntAct/BioGRID) [PMID 24981860]; SH2D3A (BioGRID) [PMID 33961781]; SHC1 (BioGRID) [PMID 19380743]; SINHCAF (IntAct/BioGRID) [PMID 28514442, 33961781]; SLC8A1 (IntAct) [PMID 31837246]; SSUH2 (BioGRID) [PMID 33961781]; ST7 (BioGRID) [PMID 33961781]; STARD13 (IntAct/BioGRID) [PMID 28514442]; STK4 (BioGRID) [PMID 35271311]; STX17 (BioGRID) [PMID 33961781].
S100A7 interacts with SUSD3 (BioGRID) [PMID 26186194]; SYS1 (BioGRID) [PMID 33961781]; TAOK1 (BioGRID) [PMID 35271311]; TAOK2 (BioGRID) [PMID 35271311]; TBC1D22B (IntAct/BioGRID) [PMID 28514442, 33961781]; TERF1 (BioGRID) [PMID 20811636]; TERF2 (BioGRID) [PMID 20811636]; TFG (BioGRID) [PMID 26186194]; TGM2 (HPRD) [PMID 11258932]; TMPRSS4 (BioGRID) [PMID 34709727]; TNIP1 (BioGRID) [PMID 36898370]; TREX2 (BioGRID) [PMID 33961781]; TRIM25 (BioGRID) [PMID 29117863]; TRPC4AP (BioGRID) [PMID 37689310]; TSPAN6 (BioGRID) [PMID 33961781]; UCHL1 (HPRD) [PMID 12032852]; UCHL5 (BioGRID) [PMID 21800051]; UPK1A (BioGRID) [PMID 33961781]; VCAM1 (IntAct) [PMID 22623428]; WEE2-AS1 (BioGRID) [PMID 36123327]; WIPI1 (BioGRID) [PMID 26186194]; XPO1 (BioGRID) [PMID 26673895]; ZIC1 (IntAct/BioGRID) [PMID 28514442, 33961781]; ZNF154 (BioGRID) [PMID 33961781]; ZNF354C (IntAct/BioGRID) [PMID 28514442, 33961781].
S100A7 interacts with ZNF550 (BioGRID) [PMID 33961781]; ZNF598 (BioGRID) [PMID 28685749]; ZNF674 (BioGRID) [PMID 33961781]; ZRANB1 (BioGRID) [PMID 35944360].